Organism: Homo sapiens
Source: Harmonizome dataset GeneRIF Biological Term Annotations
Set type: biological term
Association: gene-biological term associations from literature-supported statements describing functions of genes
Measurement: association by literature curation

Genes (472):
A1BG ABCA4 ABCB1 ABCB4 ABCC1 ABCC2 ABCC3 ABCC4 ABCG2 ABL1 ACE ACE2 ACKR1 ACVRL1 ADIPOQ ADM ADM2 ADRA1A ADRB1 ADRB2 AFP AGER AHR AK4 AKT1
ALB ALDH1A1 ALK AMH ANGPT1 ANXA1 APOE APOL1 AR AREG ASNS ASXL1 ATF3 ATM AURKB AZF1 BAALC BCL2 BCL2L11 BCR BDNF BIRC5 BMI1 BMP2 BMPR2
BRAF BRCA1 BRCA2 C3 CACNB2 CARD8 CASP1 CAV1 CBX3 CCL2 CCL3 CCL5 CCND1 CCR5 CD14 CD163 CD274 CD276 CD28 CD34 CD44 CD63 CD80 CD86 CDA
CDH1 CDH2 CDH3 CDKN1B CDKN2A CEACAM1 CENPW CERS2 CFH CFHR1 CFHR3 CFTR CHFR CKM COL1A1 COL1A2 COL2A1 COL5A1 COMT CORIN CPT1A CPT2 CRABP2 CRBN CRLF2
CRP CRYAB CSF2 CST3 CTLA4 CTNNB1 CX3CR1 CXCL10 CXCL12 CXCL9 CXCR4 CYP19A1 CYP2B6 CYP2C19 CYP2C8 CYP2C9 CYP2D6 CYP2J2 CYP3A4 CYP4A11 DAOA DBH DBI DCK DEL22Q11.2
DICER1 DIO2 DLG1 DLL4 DMD DNMT1 DPP4 DPYD DRD2 DRD4 DROSHA DSC2 EDN1 EGFR ELANE EMX2 ENG ENO2 EPHX1 EPHX2 ERBB2 ERBB3 ERBB4 ERCC1 ERCC2
ERG ESR1 ESR2 F11 F2 F5 F7 FABP2 FBN1 FCGR2A FCGR3A FCGR3B FCN2 FGA FGB FGF23 FGFR4 FGG FKBP5 FLNA FLOT2 FLT1 FLT3 FMR1 FOXO1
FOXP3 FRZB FTO FUT2 GALT GATA2 GC GCH1 GDF9 GFAP GFI1 GGH GHR GHRL GHSR GJB2 GJB6 GKN3P GNB3 GP1BA GPS2 GRIA1 GRIA2 GRIA4 GRK5
GSTA1 GSTM1 GSTP1 GSTT1 GSTZ1 GZMB HAVCR1 HBA1 HFE HIF1A HLA-C HLA-DPB1 HLA-DQA1 HLA-DRB1 HLA-G HMGA1 HMOX1 HNRNPAB HOXA9 HSPA4 HTR1A HTRA1 IAPP ICAM1 ID1
IDH1 IDO1 IFI6 IFNAR1 IFNL3 IFNLR1 IGF1 IGF1R IGF2R IGFBP3 IGFBP4 IGHMBP2 IKZF1 IL10 IL12B IL18 IL1A IL1B IL1RN IL2 IL6 INHBA INSR ITGA2B ITGA5
ITGB2 ITGB3 ITGB4 ITLN1 JAK1 JAK2 JAK3 KCNJ11 KCNN3 KDM2A KDM5D KDR KIF6 KIR2DL1 KIR2DS1 KIT KLK1 KRAS KRT19 LAMTOR5 LBP LCN2 LDLR LEP LEPR
LGALS13 LGALS3 LGALS9 LIF LILRB2 LMNA LMNB1 LRP1 LRP2 LRP5 LRP6 LRRK2 LZTS1 MACROH2A1 MALAT1 MAOA MAPK3 MAPK8 MBL2 MET MGMT MIR126 MIR135B MIR137 MIR146A
MIR155 MIR16-1 MIR208A MIR21 MIR211 MIR34A MIRLET7A1 MIRLET7B MKI67 MLH1 MMP1 MMP14 MMP2 MMP20 MMP7 MSH2 MSH6 MTAP MTHFR MTOR MTTP MUC1 MUC16 MVP MYBPC3
MYC MYH7 MYH9 NAMPT NDRG1 NEDD4L NEFH NFKB1 NLRP7 NME1 NOD2 NOS2 NOS3 NOTCH1 NOTCH2 NPHS1 NPHS2 NPM1 NPPB NQO1 NR1H3 NR2C2 NR3C1 NRBP1 NT5E
NUCLEOLIN OAS1 OAS2 OAS3 OASL OGT OPRM1 OR10G2 PAPPA PARP1 PAX3 PBX1 PCDH17 PCNA PDGFRA PEBP1 PELP1 PER2 PGF PGR PIK3CA PITX2 PLAU PLAUR PLEKHG5
PLK2 PMS2 PNPLA3 POU5F1 PPARA PPP2R2A PPP2R2D PRKN PROC PSIP1 PTGIR PTGS1 PTK2 PTTG1 PTX3 PXN RARA RBMS3 RET RETN RPN2 RRM1 RRM2 S100A7 S100B
SCGB1A1 SCGB3A1 SELE SERPINE1 SETBP1 SFN SFRP1 SFTPD SIGLEC12 SIGLEC5 SIRT3 SKP2 SLC11A1 SLC22A1 SLC25A15 SLC31A1 SLC6A3 SLC6A4 SLC7A7 SMAD7 SNAP25 SOD2 SOX7 SOX9 SPARC
STAT1 STAT6 STMN1 SUPT7L TAFAZZIN TCF3 TERT TF TFRC TG TGFB1 TGFBR2 THBD TIMM17A TLR4 TLR9 TMPRSS2 TNC TNF TNFRSF14 TNFRSF1B TNFSF12 TNFSF13B TNNI3 TNNT2
TP53 TP73 TPMT TUBB3 TWIST1 TYMP UCP2 UCP3 UGT1A1 USP11 UTS2 VCAM1 VDR VEGFA VKORC1 VTN WIF1 WT1 XBP1 XRCC1 YBX1 ZC3HAV1

Gene set: outcomes
